Organism: Homo sapiens
Source: Probes & Drugs

Targets (4):
- PRE2: inhibitor; covalent
- PSMB10 (proteasome 20S subunit beta 10): cellular pActivity 5.19
- PSMB2 (proteasome 20S subunit beta 2): cellular pActivity 5.94
- PUP1: inhibitor; covalent

Compound: PD195315
